GPBP1 (Homo sapiens): relations recorded in curated interaction databases

GPBP1 interacts with ACTN3 (BioGRID) [PMID 33961781]; BICD1 (BioGRID) [PMID 28718761]; BICD2 (BioGRID) [PMID 28718761]; CCDC57 (IntAct/BioGRID) [PMID 32296183]; CNOT1 (BioGRID) [PMID 29395067]; CNOT7 (BioGRID) [PMID 29395067]; CPEB4 (BioGRID) [PMID 29395067]; CRYAB (IntAct/BioGRID) [PMID 28514442, 33961781]; DENND2D (BioGRID) [PMID 33961781]; DNAL4 (IntAct/BioGRID) [PMID 21988832]; DUSP14 (IntAct/BioGRID) [PMID 28514442, 33961781]; EGLN3 (BioGRID) [PMID 26972000]; EIF3A (IntAct/BioGRID) [PMID 28514442]; EIF3B (BioGRID) [PMID 35271311]; EIF3C (IntAct/BioGRID) [PMID 28514442]; ENTR1 (BioGRID) [PMID 29395067]; EP300 (HPRD) [PMID 14612417]; EPB41L5 (IntAct/BioGRID) [PMID 28514442, 33961781]; FAM161A (IntAct/BioGRID) [PMID 32296183]; FNDC11 (IntAct/BioGRID) [PMID 25416956, 29892012, 31515488, 32296183]; GBA1 (BioGRID) [PMID 34644545]; H1-5 (IntAct/BioGRID) [PMID 28514442]; HEPHL1 (IntAct/BioGRID) [PMID 28514442, 33961781]; HNRNPD (IntAct/BioGRID) [PMID 26496610]; HSF2BP (IntAct/BioGRID) [PMID 32296183].
GPBP1 interacts with KCNE3 (BioGRID) [PMID 33961781]; LRRC15 (IntAct/BioGRID) [PMID 28514442, 33961781]; MCRS1 (IntAct/BioGRID) [PMID 19060904, 32296183]; MEX3B (BioGRID) [PMID 29395067]; MORF4L2 (IntAct/BioGRID) [PMID 32296183]; MOV10 (BioGRID) [PMID 29395067]; NINL (BioGRID) [PMID 28718761]; NXF1 (IntAct/BioGRID) [PMID 32296183]; OTUB2 (IntAct/BioGRID) [PMID 28514442]; PCNA (IntAct) [PMID 26030842]; PKP3 (IntAct/BioGRID) [PMID 28514442, 33961781]; PLCD1 (IntAct/BioGRID) [PMID 28514442, 33961781]; PLEKHF2 (IntAct/BioGRID) [PMID 25416956]; PRPF18 (IntAct/BioGRID) [PMID 32296183]; PRSS55 (BioGRID) [PMID 26496610]; PSMB1 (IntAct/BioGRID) [PMID 32296183]; QARS1 (IntAct/BioGRID) [PMID 32296183]; RAB1B (IntAct) [PMID 29433439]; RACK1 (IntAct/BioGRID) [PMID 32296183]; RPS20 (BioGRID) [PMID 34079125]; SELENBP1 (IntAct/BioGRID) [PMID 28514442, 33961781]; SERPINB5 (IntAct/BioGRID) [PMID 28514442, 33961781]; SFN (IntAct/BioGRID) [PMID 36931259]; SIRT6 (BioGRID) [PMID 34244565]; SLX1A (IntAct/BioGRID) [PMID 28514442, 33961781].
GPBP1 interacts with SLX1B (IntAct/BioGRID) [PMID 28514442, 33961781]; SORT1 (IntAct/BioGRID) [PMID 26496610]; TNIP2 (BioGRID) [PMID 27609421]; TNRC6A (BioGRID) [PMID 29395067]; TNRC6B (BioGRID) [PMID 29395067]; TNRC6C (BioGRID) [PMID 29395067]; TPD52 (BioGRID) [PMID 33961781]; TSC22D2 (BioGRID) [PMID 27337956]; UNK (BioGRID) [PMID 29395067]; YWHAE (IntAct/BioGRID) [PMID 36931259]; YWHAG (IntAct/BioGRID) [PMID 36931259]; YWHAH (IntAct/BioGRID) [PMID 36931259]; YWHAQ (IntAct/BioGRID) [PMID 36931259]; YWHAZ (BioGRID) [PMID 36931259]; ZC3H7A (BioGRID) [PMID 29395067]; ZFP36 (BioGRID) [PMID 29395067]; ZRANB1 (BioGRID) [PMID 35944360].